# p2 portion of the substantia nigra pars reticulata

Organism: Mus musculus
Source: Enrichr library Allen Brain Atlas
Set type: genes expressed above or below the brain average in a brain structure
Resource: http://www.brain-map.org/

Up-regulated or higher (301):
Ntn1, Lrrc18, Cyp26a1, Baiap2l1, Zfp42, Prmt7, Ifna4, Aspn, C10ORF10, P3h1, Krt25, Nrap, Asb11, Mycbpap, Tmem132c, Bik, Serping1, Icos, Kcne4, Pik3c2a, Nfkb2, Kcnh3, Trp53i13, Rhebl1, Gp6,
Stab1, Spty2d1, Slc6a20b, Spag1, Tlr3, Abca1, Hdc, Smad2, Il1rl1, Unc13c, Lmo2, Peli2, Il13ra1, Cwc15, Mfng, Ldoc1, Mgp, C9ORF171, Kcnd3, Cln3, Sbno2, Cdca7, Il13ra2, Aldh1l2, Fank1,
Hmgcs2, Vwde, Zswim5, Alppl2, Nup42, Ifrd2, Sycp1, Opn1mw, Pold2, Mustn1, CSHL1, Muc13, Rnf213, Arsk, Cox16, Il21, Iapp, Hhat, Cav1, Itgb6, Igf2, Cd74, Magt1, Awat2, Ints9,
Slc6a12, Cp, Gfap, Foxa1, Akr1b10, Dera, Fbln1, Nphp1, Adamts1, Plek2, Slc25a24, Cxcl13, Ccnd3, Rwdd2b, Blm, Lix1, Vangl2, Sft2d2, Pnpla2, Pign, Shroom1, Ctps1, SAA2-SAA4, Igf2bp3, Slc24a1,
Cxcl12, Fcgrt, Hnf4g, Rpap2, Ino80c, Pah, Ugt2a3, Adh7, Sema4d, G3bp1, Matn1, Trim68, Nudt1, Cabyr, Prkab1, Crabp2, Btn2a2, Rhod, Aqp7, Phospho2, ZNF420, Elovl3, Mthfd2, C2cd4a, Efcab7,
Hesx1, Cfh, Il1f10, KIAA0020, Ankrd34b, Myl9, Tmem219, Isl2, Spem1, Ccrl2, Pabpc4l, Nkain4, Fbn1, Lck, Htr6, Slc22a8, Sytl4, Lat, Lmbr1l, Arg1, Grin2d, Aif1l, Cpxm2, Sstr1, Rcbtb2,
Mylk, Spata19, Dpy19l4, Insl5, En1, Chrm5, Tesmin, Lap3, Icam2, Mtmr10, Heatr3, Rnase4, Fcgbp, Ackr5, Cd200r1, Cripto, Nr1h3, Dctd, Lpo, Nudcd2, Art4, Ccnb1, Dusp19, Rasip1, Gjd3,
Tap2, Mrgprf, Piwil4, Chrnb3, Wdr25, Amhr2, Lamb2, C6ORF211, Krt14, Camsap1, Nat8b-ps, Rag1, Fgfr4, Htr3b, Vash2, Gpr65, Palld, Duoxa1, Marchf1, Vwce, Pts, Unc119, Dhrs7c, Gucy2c, Fgf3,
Ntsr1, Alox5ap, Slc27a3, Pabpc4, Styxl1, Ftcd, Icam1, Pip, Eaf2, Nek2, Emp3, Nek5, Rnase13, P2rx3, Dsg4, Kcnj8, Efcab5, Rccd1, Gnb1l, Laptm5, Zfyve19, Cpvl, Wdpcp, C1ORF228, Vwa1,
C21ORF62, Fgl2, Pafah2, LOC81691, Asf1a, Fbxl4, Sycn, Itln1, Krcc1, Ctss, Enox2, Lair1, Ahnak, Alg9, Qpct, C2cd3, Ccl19, Hoxc10, Ggt1, Spon2, Ddc, Lyzl4, Taf4b, Slc10a4, Nfil3,
Slc10a1, Slc6a3, Tspo2, Tor1b, Mageb16, Notch3, Tgfbr1, Icam4, P2ry10, Adcy7, Arl14, Lum, Gys2, Rab38, Myoc, Slc13a3, Dppa4, Rnase10, KIAA1751, Slain2, Tgfb1i1, Plekhf1, Dcdc2a, Frg1, F13b,
F2, Lgals4, Ung, Il17b, Cftr, Ano1, Gmds, Pard6g, Lsm2, Slc22a12, Klkb1, Sdc4, Fcrl5, Retsat, Aadac, Slc18a2, Aldh1a1, Tnfrsf17, Capn9, Tnk1, Otor, Spata4, C5ORF28, Eno4, Ttll3,
Mageh1

Down-regulated or lower (300):
Tapt1, Scrn1, Dbn1, Grm6, Polr2a, Atl1, Ccdc92, Tsga10, Snn, Kctd20, Mcm7, Exoc1, Tpt1, Pink1, Ccdc97, Ubtf, Add2, Dusp9, Evx1, Eif2s2, Dnmt3a, Pla2g5, Sowahb, Itfg2, Rps2,
Zmym3, Ubxn6, Zfp428, Zfp628, Med10, Bsdc1, Midn, Kcnab1, Amph, Rab6b, E2f4, Chmp3, Atp1a1, Tmem209, Ash1l, Dync1h1, Kifc2, Rasgrp2, Grem1, Imp3, Cntn3, Pdlim7, Safb, Polk, Nsdhl,
Pdp1, Taf11, Shc4, C12ORF65, Tubgcp6, Hectd4, Tln2, Gpr19, Uggt2, Ipo5, Smg7, Utrn, Ndufa7, Dcaf8, Zfp687, Gria4, Camk2b, Gnai3, Anks4b, Pgrmc2, Limk1, Lig3, Prpf38b, Eml1, Eid2b,
C11ORF58, Clcn1, Gria3, C20ORF194, Utp18, Fxyd6, Lag3, Zfp771, Khdrbs2, Atp6v1c1, Rad21, Eif4a2, Creld1, Sgcb, Snrpn, Kctd3, Nmnat2, Wnt8a, Amd1, C6ORF222, Nae1, Wnk2, Ntng1, Tspan7, Fam193a,
Meis2, Syt5, Rxrg, Peg3, Prdm10, Acin1, Ecscr, Dlx3, Tmx4, Ophn1, Katnal2, Qtgal, Agap1, Trub1, Marchf7, Uba2, Stk11, Msh6, Sqle, Urm1, Smg1, Tob1, Usp9x, Penk, Wdr33,
Ints3, Pcdh7, Slco1c1, Dlg5, Grik1, Mphosph10, Chst8, Usp7, Rtl5, Setd2, C19ORF68, Rnf19b, Snapc2, Sp4, Gng3, Tomm34, Chmp2a, Dip2c, Psmd13, Ctdp1, Bcl11a, Endou, Gtf2a1, Caskin1, Phc3,
Lnpep, Sirt4, Khsrp, Huwe1, Rev3l, Smtnl2, Psmd8, Smpd1, Trmt112, Trim3, Cep295nl, Mospd2, Grm7, C15ORF41, Pik3cb, Adam11, Hivep3, Il20, Rufy2, Sdf4, Fbxl19, Ralgapb, Ptch1, Stxbp5l, Mgat2,
Nup98, Map6d1, Syne1, Ppp1r15b, Zfp445, Psme3ip1, Pak1ip1, Ark2c, Mical2, Nop58, Ntf5, Golga7b, Hrh1, Gabpa, Polr3b, Mga, ZNF23, Nup153, Sik3, Uqcrc2, Ldha, Map4k4, Rpl14, Ppic, Scn2a,
Bysl, Fos, Sumo1, Ppp1r2, P4htm, Plbd2, Upf3a, Susd2, Drc10, Adam17, Cops3, Col27a1, Greb1l, Maco1, Rhbdl3, Frmpd4, Myo9b, Abhd14a, Chd2, Cadm1, Rack1, Ube2c, Rtf1, Rpl15, ZNF3,
Fstl4, Ppp3r1, Reln, Hsph1, Spock1, Rrm1, Strap, Rufy1, Dyrk1b, Arhgap33, Ehmt1, Rbm15, Rtn3, Pcm1, Npvf, Dyrk1a, Pgam1, Ebf1, Eif2ak1, Rbfox1, Dync2li1, Shank2, Grpel2, Iglon5, Zfp804a,
LOC102288414, ZNF780A, Fam53c, Amt, Phf3, Spen, Otof, LOC728392, Ptgfrn, Trp53, Psma6, Pcdha12, Pak1, Dgcr8, Ipo9, Ptpn5, Ube4b, Rock1, Ankrd52, Krt84, Sos1, Ddx6, Synj2bp, Rpl30, Atf5,
Lin7c, Flna, Prkacb, Laptm4b, Rhot1, Tk2, Gpc1, Rps10, Tpd52l2, Apbb1, Tesk1, Msl1, C14ORF166, Glg1, Gas2l3, Prpf18, Slc43a3, Abtb1, Tmod1, Kifap3, Rps27a, Stx7, Ppia, Cdca8, Snw1
